Organism: Drosophila melanogaster
Source: Gene Ontology annotations
Aspect: biological process
Evidence codes: IEA electronic annotation; IMP mutant phenotype; NAS non-traceable author statement

Genes annotated directly (6):
- CG14100 (uncharacterized protein): involved in, IEA
- Fib (Fibrillarin): involved in, NAS PMID:22065625
- nop5 (nop5): involved in, NAS PMID:22065625
- Nop56 (Nop56): involved in, NAS PMID:22065625
- Nopp140 (Nopp140): involved in, IMP PMID:25384888
- U3-55K (U3 small nuclear riboprotein factor 55K): involved in, NAS PMID:22065625

Complexes and other annotated entities (1):
- C/D small nucleolar ribonuclear protein complex: involved in, NAS PMID:22065625

GO term: rRNA 2'-O-methylation
The addition of a methyl group to the 2'-oxygen atom of a nucleotide residue in an rRNA molecule during ribosome biogenesis.
Identifier: GO:0000451
Parent terms: is a rRNA methylation
Child terms with annotated genes: snoRNA guided rRNA 2'-O-methylation (4)
